Transcription factor: TEAD3 (TEA domain transcription factor 3)
Species: Homo sapiens
Database: ChEA3, GTEx co-expression library
Content: the 300 genes whose expression follows the factor's most closely across GTEx samples

Co-expressed genes (299):
TGFB1I1 SRF KCNMB1 SMTN MYLK ACTN1 CNN1 KANK2 RBPMS ILK MRGPRF LPP PDLIM7 PGM5 MYL6 TTC23 PALLD DHX35 CALD1 KCNQ4 VCL SLMAP PPP1R12A MYH11 ABL1
UNC45A LIMS2 ATP2B4 SETD1B ROR2 MYOCD MYL9 WWTR1 MSRB3 PDLIM4 SYNM TES PDZRN3 PPP1R12B LMOD1 CSRP1 BAG2 BTC BMPR1A CACNA1H CACNA1C FOXP2 DPYSL3 PCSK7 SCMH1
ACTG2 MOB2 TNRC18 SELENOM SORBS1 FOXP1 PTGFRN METTL24 JPH2 SPEG PARVA STON1 ATL2 FBXL22 BOC TSPAN2 EMILIN1 DVL3 CCDC102A PDE5A CORO1C MARVELD1 DAPK3 KCNMA1 HAND2
SPOP FOXF1 TBC1D1 RAB23 TLN1 ITGA1 HOXA3 ARHGAP10 PRUNE2 FERMT2 TEAD2 SYDE2 FENDRR PLEKHO1 OSBPL5 TPM2 DENND2B SVIL PPP1CB DES TACR2 LZTS2 FLNA WDR1 MRGPRF-AS1
EML1 CSPG4 ANTXR2 EOGT ALDH1B1 RAP1A HAND2-AS1 TPM1 ZNF219 DCHS1 MANBAL AOPEP NT5DC3 NIBAN1 TENT5B RTL8B YAP1 MEIS1 RRAS EHBP1L1 HOXB2 ATL3 SEMA3A IRAG1 KCTD10
HOXA2 MAMDC2 LAMA5 RRP8 GPC4 HS1BP3 ANGPTL1 SYNPO2 NRP2 LRRFIP1 FOXF2 RASSF3 GJC1 DORIP1 ESYT2 ARHGEF25 SACK1D TRMT61A PLA2G2C CCDC9B SETBP1 SYDE1 HOXB4 COL4A5 HMG20B
DMPK PTGS1 COL4A2 TMEM109 HOXB3 FZD7 PARD3 ZNF343 S1PR3 KLHL42 TRIOBP PHLDB2 NXN QRFP SEPTIN10 PCDH7 MAFK TNS1 AAR2 PPP1R12C FBXL12 LINC01278 TUBB6 NSMCE4A ADAM33
PIAS3 RNF216-IT1 SSC5D RYK SNX33 CHMP3 PDZRN4 ADH5 PRDM11 RAB34 ANKS1A PRICKLE2 TPCN2 STON1-GTF2A1L KCTD15 TMEM200B PYGB PACERR ATF4 ADAMTS9-AS1 ENAH DAAM1 MYADM ARHGAP1 SIX5
EPHA7 MPP7 GOLPH3 NTN1 GLI3 CRTC3 KLHL23 MBNL1-AS1 GPR21 NR1H2 COL4A6 PTGIS MRGPRD ADAMTSL3 TAGLN TRIM47 ARHGEF26 MAF1 CPXM2 HSPB8 CAVIN1 ADARB1 RBPMS2 PBX1 RASL12
USP3-AS1 COL6A2 GTF2A1L GUCY1A1 LBR PLEKHB2 HSPG2 TMEM252 INAFM2 HOXA4 ACTA2-AS1 PKIG CBY1 DCP1B AFAP1 ITGA5 SERTAD4-AS1 CTF1 RNF217 GPR161 F2RL2 TMEM43 DSTN USP12 KMT5A
MAP3K20 OPN1SW IGSF9B TOR1AIP1 CTPS1 MXRA7 JMJD8 LDLRAD2 SOD3 SLC4A7 RAMP1 SLC12A4 GEM TCF7L1 YWHAE RELA KIF7 PAWR MICALL1 GALC DIP2C EVA1C C1QTNF7 SLAIN2 EIPR1
REXO2 COL6A1 NFATC4 SEMA3E C6orf62 HMCN2 PTMS SNX9 CTDSPL MFHAS1 EVC2 TSHZ3 CALCOCO1 AMOTL1 CCDC107 DNAJB5 NME4 PIEZO1 ELMO1 TNFSF12 SUPT20HL1 RAB39B IGHMBP2 FOXJ2
